SF126
Homo sapiens, Harmonizome dataset COSMIC Cell Line Gene CNV Profiles

Set type: cell line
Association: gene-cell line associations by copy number variation of gene across cell lines
Measurement: copy number variation by microarray

High copy number (1):
CDH12

Low copy number (16):
CSNK1A1L SUPT20H KPNA3 EBPL ARL11 SETDB2 RCBTB1 MLNR PHF11 CAB39L FNDC3A CDADC1 RB1 OR2T11 OR2T10 BTNL3
